microRNA set: COPS2
Species: Homo sapiens
Database: miEAA, miRTarBase mature

microRNAs (3):
hsa-miR-181a-5p, hsa-let-7b-5p, hsa-miR-218-5p
